HCC1937
Homo sapiens, Harmonizome dataset DepMap CRISPR Gene Dependency

Link: https://depmap.org/portal/cell_line/ACH-000223
Set type: cell line
Association: gene-cell line associations by sensitivity of cell line to gene knockdown
Measurement: relative cell proliferation

Genes (600):
CYP11B1, ZNF791, DDHD1, WASF1, OR6P1, NANOS1, ATG101, MMADHC, ADGRF3, ZNF37A, MCFD2, DNPH1, RRM2B, DPY19L4, PARP14, ZNF25, PEX12, HELQ, IER2, SLC2A3, PTPN12, NEXN, MAGED1, REEP4, IFI16,
ACBD6, TMEM276, SHCBP1, OR5J2, RABEP2, CETP, AIG1, CAVIN1, SESTD1, FNDC9, DYNLT2B, ATXN7L3B, REG3G, CPNE2, HDDC3, PPHLN1, GLIPR1L2, IRGM, ACSM2B, OR9Q2, NT5DC1, PSMB8, OR2Y1, ELOVL2, OR9K2,
ZSCAN31, STX8, ZBTB43, GPR52, MTARC1, ENTPD1, SMLR1, NAA16, OR6C75, ATG13, IL22RA2, FSIP2, CUZD1, LDLRAD3, ZNRF1, MRM1, CMPK2, GYPA, OR13C4, CORT, NT5C3B, GUCY1A1, AHSP, CATSPERQ, ARL2BP,
HNRNPAB, CLEC4E, CCDC50, TBC1D19, ZNF443, YAF2, RFTN2, ZNF227, DEPDC1, NCK2, GYPC, EPHX4, NAXE, TMEM177, PHACTR4, ECT2L, POMC, ZNF879, TIFA, PPM1B, DRD3, L3HYPDH, COQ8A, RAB43, ROR1,
RXFP4, ABCD2, SYDE2, RAD54L, REPS1, PLAC8, FGL1, TP53I11, TMPRSS12, SLC27A3, DNAAF9, RTP4, C19orf33, SFT2D3, NECAP1, TCTA, RAB32, SERPINC1, PEX13, RELL2, BLZF1, PRR3, TM4SF19, CCL1, LMAN2,
LAMC1, PIGB, PHF14, ALMS1, DNAJC13, CANX, GPT, DPT, CXCR4, DAND5, INPP4A, DDX39A, USP12, LRRC75B, VAMP2, ETAA1, SPG7, PHC1, POLQ, CCNG1, HOOK1, SLC3A1, FREY1, SOCS6, NUSAP1,
BCL2L13, TMEM95, USP19, GABRA6, ABHD3, HEMK1, MTCH1, GAS1, SLC6A13, FBXO30, SLAMF7, ASB3, GPR135, PPME1, CXorf58, NOMO1, WDR5B, SFR1, OPRL1, AKR7A3, VEGFA, MANBA, ATG16L2, RERG, ERV3-1,
SYCE2, PIGK, RBM45, UCP1, FNDC8, PLK3, ABL2, HNRNPUL1, TIMM17B, ECRG4, C1orf50, ALS2CL, TBC1D13, OR2V2, STX7, TMEM106A, HMX1, C17orf67, CFAP206, TREX1, TEAD4, DPF3, NMU, ZNF383, C1orf35,
SHFL, DNAAF19, CELSR3, CC2D2A, RB1CC1, ANKRD33B, PRICKLE1, OR10T2, ST7L, TTC28, FCRL1, ZNF333, MNS1, BLOC1S4, VEGFB, CCDC80, MGLL, DTD2, CARHSP1, USP26, PPP1R26, SLC35F5, ZNF530, WDR45, H1-1,
TPBG, RGL1, CPNE8, MTF2, FCGR3B, CLBA1, WNT8A, LAX1, ZNF532, PMCH, NLRC5, APPL1, PPP3CA, FZD7, ATL3, MINAR1, OR7C2, C8orf33, PRND, ZFP82, RASGEF1A, AP4E1, SLC10A7, RTN3, GPIHBP1,
CCDC85B, STYK1, LIX1L, KRT6C, CDCA2, PRR7, ATP7A, ZFYVE1, COX8A, CLDN8, DNAJB4, PDLIM1, FBXW9, VPS36, ARPC5, SELP, SLC25A33, PLEKHB2, CTDSPL, EGR4, METAP1D, ZNF121, TMUB2, FSTL1, ASS1,
HECTD2, XAF1, ZFP91, EVI5L, ANKRD39, ZBTB8B, ZNF33B, NR6A1, CNTF, OR2AT4, ICA1, ZNF513, FYTTD1, HCAR3, KCTD1, OR4C3, IFNA7, SIPA1L2, SACK1F, RAD54B, RRAGD, C3orf80, MARCHF3, KCNK1, SHCBP1L,
OR51E2, ZNF367, OR4A5, JOSD1, PCDHB1, KRTAP4-6, ALKBH1, OR8U1, GPAA1, PCDH1, KLHL42, IL5, NKX2-5, ENPP2, OXR1, ZNF681, TRPM1, TMEM9, NELL2, GUCD1, BRWD1, RNF130, CABLES1, HAGHL, FBXW12,
TGFB1, MIER1, PPID, C12orf57, ARHGEF6, ZNF503, MTRES1, SPATS1, STON2, LYPD1, NMS, CALR, CAMK2D, CCDC160, METTL25B, ATXN7L3, CBLL2, PLCL1, CYB5R4, ACTN1, ACOX1, TTC9C, PRDX3, CALM3, TRIM25,
ANXA8, SPATA31E1, ARL3, CGRRF1, CISD3, KLRG1, FHDC1, PIGU, ADCY5, ARFIP1, ZNF562, PCBD2, PPP2R5E, FOXP3, RGSL1, SLAIN2, CHRM4, TMEM109, UAP1, OR2AG1, TEKT4, C1orf52, KLF8, F3, PPP2R5C,
ATG12, HK2, MTERF1, SFRP5, DOCK4, C11orf86, TOMM6, SLC38A4, PEX6, RAB23, GPAT3, IQCB1, CREG1, RNF169, SYT16, GRIN2B, PHF24, BCKDHB, SUN2, SMAGP, SLC26A8, UACA, SLC25A44, ASB8, OR5B21,
IL18R1, CFAP44, CASTOR1, C2CD5, KCTD19, NT5E, TGIF1, IMPG1, ZNF169, TUBB1, ASIC2, ANKRD1, CAMK2B, TRPV2, SHBG, JAZF1, DDIT3, STXBP5L, MRPL30, EMID1, OR51M1, OR6N1, PIGT, ERLIN1, SACK1B,
OR1L4, OR56B4, ORM1, ARL6IP6, ZNF236, VGLL2, GLIPR1L1, TXNDC12, SLC29A4, HSD17B7, ECM2, NSG2, RPGRIP1L, TOMM70, ATP6V1G2, JUNB, PMEPA1, C1QTNF9B, CLDN7, NAT8, SNURF, PIMREG, CES5A, NNAT, HYAL3,
ITLN1, EVI5, NAP1L3, ZNF449, KCNK17, APOL2, STX10, POTEM, TMEM185B, CEP68, RTN4, SPIN4, EPHX1, ARHGAP12, TRIM42, AZIN2, RBL1, SAPCD2, PGAM4, CYB5R1, DUXA, DOCK3, FAM186A, SIKE1, CPEB3,
ZNF302, CTBS, SLC35A5, MT1F, LDAF1, ERC2, OR13C8, TUBA1A, CLEC12A, IGSF1, LRRC58, SRA1, ZNF273, LTA4H, RABAC1, GRID2IP, PGCKA1, ZDHHC24, IRX5, ROPN1L, ATF5, RAD51B, CYP4F3, RIOK3, TNC,
OR6C76, XKR8, TSPAN8, TPRA1, FBXO7, C15orf62, VAMP4, ZNF704, ZNF135, METTL15, OXER1, MYH13, HCAR2, ZNF548, GPX1, SELENOH, MOXD1, UNC5B, VPS4A, CBR4, ME1, OTUD1, HSD3B7, C12orf43, EIF4ENIF1,
TEAD3, DIPK1A, REDIC1, CDV3, MYPN, NUPR1, PRDX2, PITRM1, ZNF549, H2BC17, KRABD5, TM2D1, LRTM1, NCF4, H2BC14, DDIAS, RIMOC1, ME3, GFPT2, ENPP1, NAA30, DPPA2, AKTIP, ALS2, DRD1,
PCCA, ANO2, E2F1, ALDH5A1, PLXNA1, HMCES, EIF4A2, KIFAP3, AKAP9, MGAT4A, NRARP, AMOTL1, CDR2, ZGPAT, GGNBP2, PSCA, LCMT1, CES1, CIP2A, ST6GALNAC6, EPHX2, CIB2, HECTD1, DAZAP2, ZNF587,
POLH, RAD23A, ZNF638, FOXI1, SCN4B, INSIG2, INPP1, ADK, IL1A, CEP72, UBE2QL1, MATN1, PRELID3A, PEX5, NFIL3, LGALS9B, TAS2R1, OPALIN, KIF4B, GJD4, FEM1A, JDP2, ADH5, IMPA2, GCM2
